Golgi cis cisterna
Aspergillus nidulans FGSC A4, Gene Ontology annotations

The Golgi cisterna closest to the endoplasmic reticulum; the first processing compartment through which proteins pass after export from the ER.

Identifier: GO:0000137
Synonyms: Golgi apparatus cis cisterna
Parent terms: is a Golgi cisterna
Child terms with annotated genes: mannan polymerase complex (10); Golgi cis cisterna membrane (2)
Aspect: cellular component
Evidence codes: IBA biological aspect of ancestor

Genes annotated directly (1):
- ANIA_10313 (Got1 family protein): is active in, IBA

Further genes annotated to more specific terms (12):
- ANIA_01076 (Zn(2+) transporter ZRG17)
- ANIA_01620 (glycosyltransferase family 32 protein)
- ANIA_01969 (putative alpha-1,6-mannosyltransferase subunit)
- ANIA_02626 (glycosyltransferase family 32 protein)
- ANIA_04395 (ANP1/MMN9/VAN1 family protein)
- ANIA_04716 (glycosyltransferase family 32 protein)
- ANIA_05347 (metal cation transporter MSC2)
- ANIA_07534 (glycosyltransferase family 32 protein)
- ANIA_07562 (putative alpha-1,6-mannosyltransferase subunit)
- ANIA_07672 (mannosyltransferase complex subunit MNN9)
- ANIA_08986 (uncharacterized protein)
- ANIA_10265 (ANP1/MMN9/VAN1 family protein)
